homologous chromosome segregation
Nakaseomyces glabratus CBS 138, Gene Ontology annotations

The cell cycle process in which replicated homologous chromosomes are organized and then physically separated and apportioned to two sets during the first division of the meiotic cell cycle. Each replicated chromosome, composed of two sister chromatids, aligns at the cell equator, paired with its homologous partner; this pairing off, referred to as synapsis, permits genetic recombination. One homolog (both sister chromatids) of each morphologic type goes into each of the resulting chromosome sets.

Identifier: GO:0045143
Synonyms: meiosis I, chromosome segregation
Parent terms: is a meiotic chromosome segregation; part of meiosis I
Child terms with annotated genes: homologous chromosome pairing at meiosis (1); meiotic metaphase I homologous chromosome alignment (4); meiotic centromeric cohesion protection in anaphase I (5)
Aspect: biological process
Evidence codes: IEA electronic annotation

Genes annotated directly: acts upstream of or within, IEA (4):
CAGL0H03553g, CAGL0I08899g, CAGL0J11638g, CAGL0K11440g

Further genes annotated to more specific terms (7):
- CAGL0L04290g
- CAGL0D02684g
- CAGL0C02783g
- PPH21 (serine/threonine-protein phosphatase)
- CAGL0E05720g
- CAGL0H06281g
- CAGL0F01397g
